GO term: coumarin 7-hydroxylase activity
Species: Danio rerio
Database: Gene Ontology annotations
Description: Catalysis of the reaction: coumarin + O2 + NADPH + H+ = hydroxycoumarin + H2O + NADP+.
Identifier: GO:0008389
Parent terms: is a monooxygenase activity; is a oxidoreductase activity, acting on paired donors, with incorporation or reduction of molecular oxygen
Aspect: molecular function
Evidence codes: IDA direct assay

Genes annotated directly (1):
- cyp1c2 (cytochrome P450, family 1, subfamily C, polypeptide 2): enables, IDA PMID:26231923
